O-fucosylpeptide 3-beta-N-acetylglucosaminyltransferase activity
Danio rerio, Gene Ontology annotations

Catalysis of the transfer of a beta-D-GlcNAc residue from UDP-D-GlcNAc to the fucose residue of a fucosylated protein acceptor.

Identifier: GO:0033829
Parent terms: is a acetylglucosaminyltransferase activity
Aspect: molecular function
Evidence codes: IBA biological aspect of ancestor; IEA electronic annotation; ISS sequence or structural similarity

Genes annotated directly (2):
- mfng (MFNG O-fucosylpeptide 3-beta-N-acetylglucosaminyltransferase): enables, IEA; ISS; IBA
- rfng (RFNG O-fucosylpeptide 3-beta-N-acetylglucosaminyltransferase): enables, IEA; ISS; IBA
